MTF1 (Homo sapiens): relations recorded in curated interaction databases

MTF1 interacts with AP1M1 (IntAct/BioGRID/HPRD) [PMID 16189514, 19060904]; ATAD3A (BioGRID) [PMID 28416769]; ATAD3B (BioGRID) [PMID 28416769]; CHD4 (BioGRID) [PMID 28416769]; CLTC (BioGRID) [PMID 28416769]; COPA (BioGRID) [PMID 28416769]; CREBBP (BioGRID) [PMID 18458062]; DCAF13 (BioGRID) [PMID 29499938]; DDX17 (BioGRID) [PMID 28416769]; DDX18 (BioGRID) [PMID 28416769]; DDX21 (BioGRID) [PMID 28416769]; DDX27 (BioGRID) [PMID 28416769]; DDX3X (BioGRID) [PMID 28416769]; DDX3Y (BioGRID) [PMID 28416769]; DDX5 (BioGRID) [PMID 28416769]; DHX15 (BioGRID) [PMID 28416769]; DHX30 (BioGRID) [PMID 28416769]; DHX9 (BioGRID) [PMID 28416769]; DNAJC2 (BioGRID) [PMID 28416769]; DRG1 (BioGRID) [PMID 28416769]; EEF1A1 (BioGRID) [PMID 28416769]; EEF1A2 (BioGRID) [PMID 28416769]; EFTUD2 (BioGRID) [PMID 28416769]; EP300 (BioGRID) [PMID 18458062]; ESR2 (BioGRID) [PMID 29509190].
MTF1 interacts with EXOSC10 (BioGRID) [PMID 28416769]; FBL (BioGRID) [PMID 28416769]; GNL3 (BioGRID) [PMID 28416769]; GTPBP4 (BioGRID) [PMID 28416769]; H4C1 (BioGRID) [PMID 28416769]; H4C11 (BioGRID) [PMID 28416769]; H4C12 (BioGRID) [PMID 28416769]; H4C13 (BioGRID) [PMID 28416769]; H4C14 (BioGRID) [PMID 28416769]; H4C15 (BioGRID) [PMID 28416769]; H4C16 (BioGRID) [PMID 28416769]; H4C2 (BioGRID) [PMID 28416769]; H4C3 (BioGRID) [PMID 28416769]; H4C4 (BioGRID) [PMID 28416769]; H4C5 (BioGRID) [PMID 28416769]; H4C6 (BioGRID) [PMID 28416769]; H4C8 (BioGRID) [PMID 28416769]; H4C9 (BioGRID) [PMID 28416769]; HNF4A (BIND) [PMID 14988562]; HNRNPA1 (BioGRID) [PMID 28416769]; HNRNPA1L2 (BioGRID) [PMID 28416769]; HNRNPA2B1 (BioGRID) [PMID 28416769]; HNRNPC (BioGRID) [PMID 28416769]; HNRNPH1 (BioGRID) [PMID 28416769]; HNRNPM (BioGRID) [PMID 28416769].
MTF1 interacts with HNRNPU (BioGRID) [PMID 28416769]; HOXA3 (BioGRID) [PMID 28416769]; HSPA14 (BioGRID) [PMID 28416769]; HSPA1A (BioGRID) [PMID 28416769]; HSPA1B (BioGRID) [PMID 28416769]; HSPA7 (BioGRID) [PMID 28416769]; HSPA8 (BioGRID) [PMID 28416769]; HSPA9 (BioGRID) [PMID 28416769]; IGF2BP1 (BioGRID) [PMID 28416769]; ILF3 (BioGRID) [PMID 28416769]; LATS1 (BioGRID) [PMID 35027733]; LMNB1 (BioGRID) [PMID 28416769]; MATR3 (BioGRID) [PMID 28416769]; MT1G (BIND) [PMID 15735762]; MYBBP1A (BioGRID) [PMID 28416769]; NAT10 (BioGRID) [PMID 28416769]; NCL (BioGRID) [PMID 28416769]; NKRF (BioGRID) [PMID 28416769]; NOC2L (BioGRID) [PMID 28416769]; NONO (BioGRID) [PMID 28416769]; NOP2 (BioGRID) [PMID 28416769]; NOP56 (BioGRID) [PMID 28416769]; NPM1 (BioGRID) [PMID 28416769]; PARP1 (BioGRID) [PMID 28416769]; PDCD11 (BioGRID) [PMID 28416769].
MTF1 interacts with PHB2 (BioGRID) [PMID 28416769]; PRKDC (BioGRID) [PMID 28416769]; PRMT5 (BioGRID) [PMID 28416769]; PRPF19 (BioGRID) [PMID 28416769]; PRPF8 (BioGRID) [PMID 28416769]; RARA (BioGRID) [PMID 28416769]; RBM10 (BioGRID) [PMID 28416769]; RBM28 (BioGRID) [PMID 28416769]; RBMX (BioGRID) [PMID 28416769]; RBMXL1 (BioGRID) [PMID 28416769]; RPL10 (BioGRID) [PMID 28416769]; RPL10A (BioGRID) [PMID 28416769]; RPL11 (BioGRID) [PMID 28416769]; RPL14 (BioGRID) [PMID 28416769]; RPL15 (BioGRID) [PMID 28416769]; RPL18A (BioGRID) [PMID 28416769]; RPL19 (BioGRID) [PMID 28416769]; RPL23A (BioGRID) [PMID 28416769]; RPL27 (BioGRID) [PMID 28416769]; RPL28 (BioGRID) [PMID 28416769]; RPL3 (BioGRID) [PMID 28416769]; RPL35A (BioGRID) [PMID 28416769]; RPL4 (BioGRID) [PMID 28416769]; RPL5 (BioGRID) [PMID 28416769]; RPL7 (BioGRID) [PMID 28416769].
MTF1 interacts with RPL7A (BioGRID) [PMID 28416769]; RPL8 (BioGRID) [PMID 28416769]; RPLP0 (BioGRID) [PMID 28416769]; RPLP0P6 (BioGRID) [PMID 28416769]; RPS11 (BioGRID) [PMID 28416769]; RPS13 (BioGRID) [PMID 28416769]; RPS16 (BioGRID) [PMID 28416769]; RPS18 (BioGRID) [PMID 28416769]; RPS19 (BioGRID) [PMID 28416769]; RPS3 (BioGRID) [PMID 28416769]; RPS3A (BioGRID) [PMID 28416769]; RPS4X (BioGRID) [PMID 28416769]; RPS6 (BioGRID) [PMID 28416769]; RPS7 (BioGRID) [PMID 28416769]; RPS8 (BioGRID) [PMID 28416769]; RPS9 (BioGRID) [PMID 28416769]; RRP1B (BioGRID) [PMID 28416769]; RSL1D1 (BioGRID) [PMID 28416769]; SF3B1 (BioGRID) [PMID 28416769]; SF3B2 (BioGRID) [PMID 28416769]; SMARCA5 (BioGRID) [PMID 28416769]; SMC1A (BioGRID) [PMID 28416769]; SNRNP200 (BioGRID) [PMID 28416769]; SRSF1 (BioGRID) [PMID 28416769]; SUPT16H (BioGRID) [PMID 28416769].
MTF1 interacts with UGGT1 (BioGRID) [PMID 28416769]; USH2A (BIND) [PMID 15735762]; VIM (BioGRID) [PMID 28416769]; VIRMA (BioGRID) [PMID 29507755]; XPC (BioGRID) [PMID 28416769]; XRCC5 (BioGRID) [PMID 28416769]; ZC3H15 (BioGRID) [PMID 28416769].